Organism: Homo sapiens
Source: KEA3, prePPI library
Content: binding partners predicted by PrePPI

Interacting proteins (404):
ABI1, ABL1, ABL2, ACTN1, ACVR1, ACVR1B, ACVRL1, ADRB2, AGRN, AKT1, AKT2, ALK, ANKK1, ANKS1A, ANKS4B, AP2A1, APP, AR, ARAF, ARAP1, ARAP3, ARHGDIA, ARRB2, ASZ1, ATM,
ATXN1, AXL, BCAR1, BCR, BLK, BMPR1A, BMPR1B, BMPR2, BMX, BOC, BRAF, BRCA1, BRD4, BTK, C3, C5, CACNA1H, CACNB1, CALR, CAMK2D, CAMKK2, CAPN1, CBL, CBLC, CCNA2,
CCNB1, CCND1, CCND2, CCND3, CCNE1, CCNF, CCNG1, CCNT1, CCNY, CD4, CD7, CD8A, CDC37, CDC42EP1, CDH1, CDK1, CDK13, CDK2, CDK4, CDK5, CDK5R1, CDK6, CDK9, CDON, CEACAM1,
CHEK1, CILP, CNKSR1, CNKSR3, CNPPD1, COL4A2, COL8A1, COL8A2, CREBBP, CRKL, CSF1R, CSK, CSNK1A1, CSNK1D, CSNK1E, CSNK2A1, CSNK2A2, CSNK2A3, CTNNB1, CUL3, CX3CL1, CX3CR1, DAPK3, DDHD2, DDR1,
DDR2, DGKD, DOK1, DVL1, DVL2, DYRK1A, DYRK1B, ECM1, ECSIT, EFNA1, EFNA2, EFNA4, EFNA5, EFNB1, EFNB2, EFNB3, EGFR, ELAVL1, ENG, EP300, EPHA1, EPHA10, EPHA2, EPHA3, EPHA4,
EPHA5, EPHA6, EPHA7, EPHA8, EPHB1, EPHB2, EPHB3, EPHB6, ERBB2, ERBB3, ERBB4, ERG, ERN2, ESR1, ESYT2, EZR, F3, F7, FASLG, FASN, FBXL19, FER, FES, FGF11, FGF18,
FGFR1, FGFR2, FGFR3, FGFR4, FGR, FLNA, FLT1, FLT3, FLT4, FN1, FOXO4, FRK, FYN, GABRE, GATA4, GHR, GPR153, GRB10, GRB2, GRB7, GRIN1, GRK1, GRK2, GRK5, GSK3A,
GSK3B, HCK, HDAC1, HDAC7, HLA-DRA, HLA-E, HOXA5, HOXB3, HSPA4, IGF1R, IHH, IKBKB, IL6ST, ILK, INPPL1, INSR, INSRR, IRAK1, IRS1, IRS2, ITGA4, ITGA5, ITGB2, ITGB3, ITK,
JAK1, JAK2, JAK3, JUN, KDM6B, KDR, KIT, KLK3, KSR1, L3MBTL1, L3MBTL3, LAMA5, LAMB1, LCK, LCP2, LEF1, LHX5, LIMK1, LIMK2, LRRK1, LRRK2, LTBP4, LTK, LYN, MAP2K2,
MAP2K7, MAP3K10, MAP3K11, MAP3K20, MAP3K3, MAP3K5, MAP3K6, MAP3K7, MAPK1, MAPK12, MAPK3, MAPK7, MAPK8, MAPK8IP2, MAPK8IP3, MAPK9, MAPKAPK2, MARK2, MARK4, MATK, MERTK, MET, MFGE8, MINK1, MIXL1,
MKNK2, MORN1, MPZL1, MST1R, MUSK, MYC, MYH11, MYH14, MYH9, NCK2, NCOR2, NHSL3, NOS3, NOTCH1, NOTCH4, NPM1, NPR1, NRCAM, NRK, NTRK1, NTRK2, NTRK3, NUCLEOLIN, OTOR, PAK1,
PAK2, PAK4, PARD6A, PDGFRA, PDGFRB, PDPK1, PHKG2, PIK3R1, PIK3R3, PKD1, PKM, PKN1, PLEKHN1, PLK1, PLXNB1, PML, POMK, PRKACA, PRKCA, PRKCB, PRKCD, PRKCE, PRKCQ, PRKCZ, PRLR,
PSKH1, PSMD4, PTBP1, PTEN, PTK2, PTK2B, PTK6, PTK7, PTPN1, PTPN11, PTPRB, PTPRF, PTPRG, PTPRM, PTPRT, RAF1, RASA1, RB1, RELA, RET, RIPK1, ROR1, ROR2, ROS1, RPS6KA1,
RPS6KA4, RPS6KB2, RUNX1, RXRA, RYK, SAMD1, SAMD11, SDC3, SEMA3F, SFN, SH2B2, SHB, SHC1, SHC3, SHH, SIK1, SMAD3, SMAD6, SNCA, SOCS1, SOCS3, SRC, SRMS, SRPX2, STAT1,
STAT3, STAT5A, STAT5B, STK11, STK25, STK3, SUMO2, SYK, SYMPK, TAOK2, TBX4, TEAD4, TEK, TGFBR1, TGFBR2, TIE1, TMC6, TMEM17, TNFRSF1A, TNFSF12, TNK1, TNK2, TP53, TP63, TP73,
TRAF2, TRAF6, TRIB3, TRIM28, TSC2, TSSK6, TTN, TYK2, TYRO3, UBP1, ULK1, USH1G, VARS1, VASH1, VASP, VAV2, VDR, VEGFB, WNK2, YES1, YWHAB, YWHAE, YWHAG, YWHAH, YWHAQ,
ZAP70, ZEB2, ZNF219, ZSCAN5A

Kinase: EPHB4 (EPH receptor B4)
